Curated Gene Ontology annotations of one organism
Evidence codes: IPI physical interaction

protein binding (molecular function, GO:0005515)
- Q5U8X5 (Genome polyprotein): enables, IPI with UniProtKB:Q864B5 PMID:23076522; enables, IPI with UniProtKB:P02067 (occurs in host cell cytoplasm) PMID:23487454; enables, IPI with UniProtKB:F1SKJ2 PMID:24184320
- Q9YS30 (Genome polyprotein): enables, IPI with UniProtKB:P19620 (occurs in host cell cytoplasm) PMID:25701745

Organism: Classical swine fever virus
